Organism: Homo sapiens
Source: Enrichr library Rummagene transcription factors
Set type: gene sets mined from supplementary tables of open-access papers
Resource: https://rummagene.com/

Genes (11):
- ACE (angiotensin I converting enzyme)
- ADRA1A (adrenoceptor alpha 1A)
- ADRA1B (adrenoceptor alpha 1B)
- ADRA1D (adrenoceptor alpha 1D)
- ADRA2A (adrenoceptor alpha 2A)
- ADRA2B (adrenoceptor alpha 2B)
- ADRA2C (adrenoceptor alpha 2C)
- ADRB1 (adrenoceptor beta 1)
- ADRB2 (adrenoceptor beta 2)
- ADRB3 (adrenoceptor beta 3)
- NOS3 (nitric oxide synthase 3)

Gene list: PMC7997806-41397 2020 194 MOESM3 ESM.xlsx-DBP-Gene DBP
Study: PMC7997806
